Disease: thyroid gland disease
Species: Xenopus tropicalis
Database: Alliance of Genome Resources disease annotations
Description: An endocrine system disease that is located in the thyroid.
Identifier: DOID:50
Synonyms: Thyroid Disease; Thyroid Diseases
Parent terms: is a endocrine system disease
Child terms with annotated genes: goiter (73); hypothyroidism (132); hyperthyroxinemia (5); euthyroid sick syndrome (1); thyroiditis (29); hyperthyroidism (95); thyroid malformation (1); Thyroid Neoplasms (50)
Evidence codes: IEA electronic annotation

Associated genes (16):
- LOC116412125 (rap1 GTPase-activating protein 2-like): marker via orthology, IEA based on RAP1GAP (Hsa)
- cdk1 (cyclin-dependent kinase 1): marker via orthology, IEA based on Cdk1 (Rno)
- rap1gap (RAP1 GTPase activating protein): marker via orthology, IEA based on RAP1GAP (Hsa)
- sod2 (superoxide dismutase 2): implicated via orthology, IEA based on SOD2 (Hsa)
- dio1 (deiodinase, iodothyronine type 1): implicated via orthology, IEA based on DIO1 (Hsa)
- cp (ceruloplasmin (ferroxidase)): marker via orthology, IEA based on Cp (Rno)
- cdkn1a (cyclin-dependent kinase inhibitor 1A): marker via orthology, IEA based on Cdkn1a (Rno)
- minpp1 (multiple inositol-polyphosphate phosphatase 1): implicated via orthology, IEA based on MINPP1 (Hsa)
- tg (thyroglobulin): implicated via orthology, IEA based on TG (Hsa)
- pten (phosphatase and tensin homolog): implicated via orthology, IEA based on PTEN (Hsa) | marker via orthology, IEA based on PTEN (Hsa)
- braf (B-Raf proto-oncogene, serine/threonine kinase): implicated via orthology, IEA based on BRAF (Hsa)
- tert (telomerase reverse transcriptase): implicated via orthology, IEA based on TERT (Hsa)
- rapgef3 (Rap guanine nucleotide exchange factor 3): marker via orthology, IEA based on RAPGEF3 (Hsa)
- secisbp2 (SECIS binding protein 2): implicated via orthology, IEA based on SECISBP2 (Hsa)
- golga5 (golgin A5): implicated via orthology, IEA based on GOLGA5 (Hsa)
- lama2 (laminin subunit alpha 2): marker via orthology, IEA based on Lama2 (Rno)

Further genes annotated to more specific terms (252):
adipoq, adrb2, alad, alb, anxa1, anxa1.3, anxa2, anxa5, apoa1, apoa5, apoe, app, aqp3, arpc5, arsa, arsa.2, atm, atp2a2, atp5pd, atp5po, atp6v0c, bad, bank1, bax, bdh1a,
bdnf, bglap, brd4, btn2a1, btnl8, c4a, ca1, cab39, camk2n1, camk2n2, casp3.2, cat, cat.2, cat.3, cav1, cbx7, ccnd1, cd34, cd40, cd40lg, cd93, cdh1, cdh16, cdh3, cdh5,
cdk5r1, col1a2, col2a1, cs, ctla4, ctnnb1, ctsl, cyp19a1, cyp1a1, dcx, dicer1, dio2, dnmt1, dpysl2, duox1, duox2, duoxa1, duoxa2, egr1, elavl4, entpd1, esr2, ezh2, f7, fas,
fkbp1b, flt4, fos, foxe1, foxe3, foxi1, foxp3, g6pd, gata3, gc, gh2, ghr, gip, gja1, gjb1, gjb2, glis3, gpx1, grk3, gsn, gsr, hmox1, hras, hspd1, ifng,
igf1, igf1r, igfbp2, il10, il18, il1b, il6, il6r, inhbb, irs4, itgb3, iyd, kdr, kdrl, kif1a, kmt2d, l1cam, lef1, lipc, LOC100485074, LOC100485233, LOC100485637, LOC100490385, LOC100494525, LOC100494743,
LOC100494903, LOC100495215, LOC100495695, LOC100496716, LOC100496798, LOC100496876, LOC100497039, LOC100497195, LOC100497748, LOC101730710, LOC101731430, LOC101731445, LOC101733331, LOC101733514, LOC101733573, LOC101733623, LOC105945166, LOC105946938, LOC116406461, lrp2, lta, map1a, map1b, mapk1, mapt,
mbl2, mbp, mcm7, mhc1-uaa, mhc1-uca, mhc2-daa, mhc2-dab, mstn, mstn.2, mt3, mthfr, myc, mycbp2, ncam1, ncoa1, ncor1, ndufa13, nefh, nefl, nefm, ngf, ngfr, nkx2-1, nkx2-5, nos2,
nos3, npy, nr1d1, nras, ogg1, otof, pam, pax8, pcna, pcsk1, phka1, phka2l, pitx2, plod1, plod2, plod3, pnpla3, pomc, pparg, ppargc1a, prkar1a, prlr, ptpn22, ptprb, reln,
ret, robo4, rrs1, runx2, runx3, rxrg, serpine1, shh, slc25a16, slc26a4, slc26a4l, slc26a5, slc26a7, slc2a1, slc5a5, slc9a1, sod1, srd5a1, srgap1, star, stk11, tbl1x, tbx21, tek, thbd,
thra, thrb, timm44, tlr3, tnf, tomm70, tp53, tpo, trh, trhr, tshb, tshr, ttr, ubr1, ucp2, ucp3, ugt1a1, vdr, vegfa, vegfb, vim, wdr3, wnt3a, XB5857568, xilr1,
xrcc1, zfat
